Organism: Caenorhabditis elegans
Source: WormEnrichr library RNAi Phenotypes WormBase 2018
Set type: genes associated with a phenotype

Genes (20):
- chs-1 (Chitin synthase chs-1)
- cpg-1 (Chondroitin proteoglycan 1)
- cpg-2 (Chondroitin proteoglycan-2)
- dhc-1 (Dynein heavy chain, cytoplasmic)
- dli-1 (Dynein light intermediate chain)
- dnc-1 (Dynactin subunit 1;Dynein associated protein domain-containing protein)
- dnc-2 (putative dynactin subunit 2)
- emb-8 (NADPH--cytochrome P450 reductase)
- gpr-1 (G-protein regulator 1)
- gpr-2 (G-protein regulator 2)
- ify-1 (Securin-like protein)
- imb-1 (Importin N-terminal domain-containing protein)
- klp-18 (Kinesin motor domain-containing protein)
- lin-5 (Spindle apparatus protein lin-5)
- npp-8 (Nucleoporin Nup133/Nup155-like C-terminal domain-containing protein;Nucleoporin Nup133/Nup155-like N-terminal domain-containing protein;Nucleoporin_N domain-containing protein)
- npp-9 (Nuclear Pore complex Protein)
- ran-1 (GTP-binding nuclear protein ran-1)
- ran-2 (Ran GTPase-activating protein 2)
- ran-3 (Regulator of chromosome condensation)
- rfc-3 (Replication factor C subunit 3)

Set: pronucleus centrosomes defective early emb WBPhenotype:0001151
